Organism: Mus musculus
Source: miEAA, Cellular miRNAome Highly expressed mature

microRNAs (9):
- mmu-miR-100-5p
- mmu-miR-125b-5p
- mmu-miR-143-3p
- mmu-miR-148a-3p
- mmu-miR-1a-3p
- mmu-miR-21a-5p
- mmu-miR-26a-5p
- mmu-miR-30d-5p
- mmu-miR-99b-5p

microRNA set: Highly expressed in Cardiac progenitor derived
